regulation of myoblast proliferation
Bos taurus, Gene Ontology annotations

Any process that modulates the frequency, rate or extent of myoblast proliferation.

Identifier: GO:2000291
Parent terms: is a regulation of cell population proliferation
Regulates: regulates myoblast proliferation
Child terms with annotated genes: regulation of cardiac muscle myoblast proliferation (3); positive regulation of myoblast proliferation (5)
Aspect: biological process
Evidence codes: IEA electronic annotation

Genes annotated directly (2):
- ZNF609 (zinc finger protein 609): involved in, IEA
- BBS5 (Bardet-Biedl syndrome 5): involved in, IEA

Further genes annotated to more specific terms (5):
ATF2 GATA6 MEGF10 MEIS2 PPARD
